Organism: Danio rerio
Source: FishEnrichr library GO Molecular Function 2018
Set type: genes annotated to a Gene Ontology molecular function

Genes (30):
brip1, msh3, msh4, gtf2h1, dhx30, ruvbl2, rbbp4, ercc3, nbn, msh5, dhx9, rad50, rad54l, wrnip1, rtel1, smarcal1, pbrm1l, rad18, pbrm1, ruvbl1, rad51, dhx36, msh6, ercc2, msh2,
top2b, gtf2h3, ddx11, top2a, dmc1

Set: DNA-dependent ATPase activity (GO:0008094)
